Structure: gon_herm_dish_A
Species: Caenorhabditis elegans
Database: WormBase anatomy annotations
Description: Anterior epithelial sheaths of distal arms, no muscle fibers, herm gonad
Identifier: WBbt:0004504
Parent terms: is a gon herm dish A

Genes expressed here (1):
- lin-12 (lin-12/Notch intracellular domain): WBPaper00002277
